Compound: PD086073
Species: Homo sapiens
Database: Probes & Drugs

Targets (6):
- ADAMTS5 (ADAM metallopeptidase with thrombospondin type 1 motif 5): biochemical pActivity 5.72
- ADAM17 (ADAM metallopeptidase domain 17): biochemical pActivity 6.82
- ADAMTS1 (ADAM metallopeptidase with thrombospondin type 1 motif 1): biochemical pActivity 5.11
- MMP3 (matrix metallopeptidase 3): biochemical pActivity 7.09
- MMP7 (matrix metallopeptidase 7): biochemical pActivity 7.6
- ADAMTS4 (ADAM metallopeptidase with thrombospondin type 1 motif 4): biochemical pActivity 5.34
